# hemophagocytic lymphohistiocytosis

Organism: Homo sapiens
Source: Rat Genome Database disease ontology annotations
Evidence codes: EXP inferred from experiment; IAGP association of genotype and phenotype; IEP expression pattern; ISO sequence orthology; ISS sequence or structural similarity

A lymphatic system disease that is characterized by an expansion of the monocyte-macrophage population and intense hemophagocytosis. It can occur de novo, but more often occurs in the setting of another disorder, usually an infection or a malignancy. A clinical picture of fever, hepatosplenomegaly, lymphadenopathy and peripheral pancytopenia. The morphologic hallmark of this syndrome is the phagocytosis of hematopoietic elements by morphologically normal macrophages.

Genes annotated directly (7):
- IL18 (interleukin 18): IEP PMID:20472718
- ELP1 (elongator acetyltransferase complex subunit 1): ISS from MouseDO
- PRF1 (perforin 1): IAGP from ClinVar PMID:25741868; ISO PMID:20049711
- RAB27A (RAB27A, member RAS oncogene family): ISS from MouseDO
- CD163 (CD163 molecule): IEP PMID:15613100
- IDO1 (indoleamine 2,3-dioxygenase 1): ISO PMID:26914138
- HAVCR2 (hepatitis A virus cellular receptor 2): EXP from CTD PMID:30374066

Further genes annotated to more specific terms (10):
- MLPH (melanophilin)
- RC3H1 (ring finger and CCCH-type domains 1)
- RANBP2 (RAN binding protein 2)
- CDC42 (cell division cycle 42)
- STX11 (syntaxin 11)
- UNC13D (unc-13 homolog D)
- MYO5A (myosin VA)
- IL33 (interleukin 33)
- STXBP2 (syntaxin binding protein 2)
- IL33R (interleukin 33 receptor)

Identifier: DOID:0050120
Synonyms: haemophagocytic syndrome; hemophagocytic lymphohistiocytoses; hemophagocytic syndrome; hemophagocytic syndromes; HPLH; HPS
Parent terms: is a non-Langerhans-cell histiocytosis
Child terms with annotated genes: Griscelli syndrome (3); Familial Hemophagocytic Lymphohistiocytoses (9)
